# pre-b-lymphocyte

Organism: Homo sapiens
Source: Harmonizome dataset TISSUES Curated Tissue Protein Expression Evidence Scores
Set type: tissue
Association: protein-tissue associations by integrating evidence from manual literature curation
Measurement: association by literature curation

Genes (9):
- GTF2H2 (general transcription factor IIH subunit 2)
- CHST15 (carbohydrate sulfotransferase 15)
- EPB41L2 (erythrocyte membrane protein band 4.1 like 2)
- NAIP (NLR family apoptosis inhibitory protein)
- RO60 (Ro60, Y RNA binding protein)
- E2F3 (E2F transcription factor 3)
- SDCBP (syndecan binding protein)
- GTF2H4 (general transcription factor IIH subunit 4)
- CFL1 (cofilin 1)
